# CD4 T cells, Intestine

Organism: Homo sapiens
Source: singleCellBase
Tissue: Intestine

Markers, PMID 30664737 (1):
- CD4 (CD4 molecule)

Papers: Single-cell transcriptome provides novel insights into antler stem cells, a cell type capable of mammalian organ regeneration
